Organism: Homo sapiens
Source: Enrichr library Enrichr Users Contributed Lists 2020
Set type: gene lists contributed by users
Resource: https://maayanlab.cloud/Enrichr

Genes (409):
ABCB1, ABCC3, ABCC4, ACHE, ACSL6, ADAM11, ADAMTS5, ADCY1, ADCY5, ADCY8, ADCYAP1, ADCYAP1R1, ADM, ADORA1, ADORA2A, ADORA3, ADRA1D, ADRA2A, ADRA2C, ADRB2, AGER, AGTR2, ALOX12, ALOX5, ANXA1,
ANXA5, APOE, AQP1, AQP4, ARG1, ARRB2, ATF3, ATL1, ATP1A2, AVPR1A, BACE1, BAMBI, BBS1, BBS4, BDKRB1, BDKRB2, BDNF, BHLHE22, C3, C4A, C4B, C4B_2, CACNA1A, CACNA1B, CACNA1E,
CACNA1G, CACNA1H, CACNA2D1, CACNB3, CACNG2, CALB1, CALCA, CAMK2A, CAMK2D, CAMK2G, CASP1, CCKBR, CCL2, CCL21, CCND2, CCR2, CCR7, CD14, CD274, CD38, CD4, CD40, CDK5, CDK5R1, CHRFAM7A,
CHRM1, CHRM2, CHRNA3, CHRNA4, CHRNA5, CHRNA7, CHRNB2, CLOCK, CNGA3, CNR1, CNR2, COL9A1, COMT, CORO1A, CRABP2, CRIP2, CSF2RB, CSK, CTSH, CX3CR1, CXCL13, CYBB, CYP19A1, DAB1, DAO,
DBH, DICER1, DISC1, DLG2, DLG4, DPP4, DPYSL4, DRD1, DRD2, DRD3, DRGX, DTNBP1, ECE2, EDN1, EDNRA, EDNRB, EFNB1, EFNB2, EGR1, ENPP2, EPHX2, ESR1, ESR2, F2R, F2RL1,
F2RL3, FAAH, FABP3, FABP5, FABP5P3, FCGR3A, FCGR3B, FMR1, FN1, FOS, FOSB, FOXN1, FSTL1, FYN, GABBR1, GABBR2, GABRB3, GABRD, GABRG2, GABRR1, GAD2, GAL, GALR1, GALR2, GAS7,
GFAP, GFRA2, GJA1, GLA, GLRA2, GLRA3, GNAO1, GNAQ, GNAZ, GPR55, GRIA1, GRIA2, GRIK1, GRIN1, GRIN2A, GRIN2B, GRIN2D, GRK5, GRK6, GRM2, GRM5, GYG1, HCN1, HCN2, HCRT,
HDAC4, HDC, HLA-DQB1, HLA-DQB2, HLA-DRB1, HLA-DRB3, HLA-DRB4, HLA-DRB5, HMOX2, HOXB4, HRH1, HRH2, HRH3, HTR1A, HTR1B, HTR2A, HTR3A, IAPP, IFNG, IFNGR1, IKBKE, IL10, IL18, IL1A, IL1R1,
IL1RAP, IL4, IL6, IL6ST, ITPR1, KCNA1, KCNC2, KCND2, KCNIP3, KCNJ3, KCNJ5, KCNJ6, KCNJ9, KCNK18, KCNK2, KCNK3, KCNK9, KCNQ2, KCNQ3, KIF1A, KIT, KLF7, L1CAM, LAMA4, LEP,
LEPR, LGALS1, LMX1B, LPAR1, LPAR3, LXN, LYN, LYST, MAP2K1, MAP2K3, MAP3K8, MAP6, MAPK3, MAPK8, MAPT, MC1R, MGLL, MICOS10-NBL1, MME, MMP24, MMP9, MRGPRE, MYD88, NAV2, NBL1,
NCAM1, NDN, NFE2L2, NFKB1, NGFR, NLGN2, NMU, NMUR2, NOS1, NOS2, NOS3, NOX1, NPB, NPEPPS, NPPC, NPY, NPY1R, NR2F6, NRG1, NRN1, NSF, NT5E, NTF4, NTRK1, NTS,
NTSR1, NTSR2, OPRD1, OPRK1, OPRL1, OPRM1, OSM, OXT, P2RX2, P2RX3, P2RX4, P2RX7, P2RY1, P2RY12, P2RY2, PCSK2, PDYN, PENK, PER1, PER2, PICK1, PIRT, PJA2, PLCB1, PLCB3,
PLCB4, PLCD4, PLCL1, PMP22, PNOC, POMC, POR, PPARA, PPP1R9B, PRKAR1B, PRKCA, PRKCB, PRKCD, PRKCE, PRKCG, PRKG1, PRLHR, PRNP, PROK2, PROKR1, PRX, PTAFR, PTGDR, PTGDS, PTGER1,
PTGER2, PTGER3, PTGER4, PTGES, PTGFR, PTGIR, PTGS1, PTGS2, PTH2, PTN, PTP4A1, PTPN5, PTPN6, PTPRO, PTPRZ1, RABGGTA, RAG1, RASD2, REG3A, REG3G, RELN, RET, RGS4, RGS9, RPS6KA3,
RUNX1, S100A10, S100B, SCG2, SCN10A, SCN11A, SCN1A, SCN2B, SCN7A, SCN9A, SHC1, SIGMAR1, SLC12A2, SLC12A5, SLC12A6, SLC15A2, SLC17A6, SLC17A7, SLC17A8, SLC1A3, SLC6A1, SLC6A2, SLC6A4, SOD2, SPARC,
SPP1, SPRR1B, SPTLC1, SPTLC2, SRD5A1, SSTR4, ST8SIA1, STK39, STOML3, STX1A, SYN2, TAC1, TACR1, TH, THBS4, TLR2, TLR4, TNF, TNFRSF1A, TNFRSF1B, TRPA1, TRPM3, TRPM8, TRPV1, TRPV3,
TRPV4, TSPAN8, TUBA1C, TYRP1, UCHL1, UCP2, UGT1A6, VIP, WNK1

Set: 410 genes associated with Pain from Table 3 of Lotsch et al. (2013)
